# RNA-directed DNA polymerase activity

Organism: Candida dubliniensis CD36
Source: Gene Ontology annotations
Aspect: molecular function
Evidence codes: IEA electronic annotation

Catalysis of the reaction: a 2'-deoxyribonucleoside 5'-triphosphate + DNA(n) = diphosphate + DNA(n+1); RNA-template-directed extension of the 3'-end of a DNA strand by one deoxynucleotide at a time.

Genes annotated directly (1):
- TERT (Tertp): enables, IEA

Identifier: GO:0003964
Parent terms: is a DNA polymerase activity
